# developmental and epileptic encephalopathy 95

Organism: Xenopus tropicalis
Source: Alliance of Genome Resources disease annotations
Evidence codes: IEA electronic annotation

A developmental and epileptic encephalopathy characterized by severely impaired global development, hypotonia, weakness, ataxia, coarse facial features, and intractable seizures that has material basis in homozygous or compound heterozygous mutation in the PIGS gene on chromosome 17q11.

Associated genes (1):
- pigs (phosphatidylinositol glycan anchor biosynthesis class S): implicated via orthology, IEA based on PIGS (Hsa)

Identifier: DOID:0070382
Synonyms: DEE95; early infantile epileptic encephalopathy 95; glycosylphosphatidylinositol biosynthesis defect 18; GPIBD18; GPI biosynthesis defect-18; PIGS-RELATED CONDITION
Parent terms: is a autosomal recessive disease; is a developmental and epileptic encephalopathy; is a Glycosylphosphatidylinositol Deficiency
